Organism: Homo sapiens
Source: Harmonizome dataset HMDB Metabolites of Enzymes
Set type: metabolite
Association: protein-metabolite associations by manual literature curation
Measurement: association by literature curation

Genes (34):
APOA1, APOA4, APOA5, APOB, APOC3, APOE, CD36, CEL, CES1, CETP, CPT1A, CPT1B, CPT2, DGAT1, DGAT2, LIPA, LIPC, LIPE, LIPF, LIPG, LPL, MGLL, MOGAT1, MOGAT2, MOGAT3,
MTTP, P4HB, PLB1, PNLIP, PNLIPRP1, PNLIPRP2, PNPLA3, PNPLA4, SLC27A1

Set: TG(20:0/18:3(9Z,12Z,15Z)/22:1(13Z))
Link: http://www.hmdb.ca/metabolites/HMDB46084
